Disease: congenital myopathy 25
Species: Homo sapiens
Database: Rat Genome Database disease ontology annotations
Description: A congenital myopathy characterized by prominent facial, ocular, and bulbar features that has material basis in homozygous mutation in the JPH1 gene on chromosome 8q21.
Identifier: DOID:0061256
Synonyms: CMYO25
Parent terms: is a autosomal recessive disease; is a congenital myopathy
Evidence codes: IAGP association of genotype and phenotype

Genes annotated directly (1):
- JPH1 (junctophilin 1): IAGP from OMIM; IAGP from ClinVar PMID:25741868
